# positive regulation of keratinocyte apoptotic process

Organism: Mus musculus
Source: Gene Ontology annotations
Aspect: biological process
Evidence codes: IDA direct assay; IEA electronic annotation; ISO sequence orthology

Any process that activates or increases the frequency, rate or extent of keratinocyte apoptotic process.

Genes annotated directly (3):
- Gsn (gelsolin): involved in, IEA; ISO
- Pias4 (protein inhibitor of activated STAT 4): involved in, IDA PMID:16816390
- Sfrp4 (secreted frizzled-related protein 4): involved in, IEA; ISO

Identifier: GO:1902174
Synonyms: up regulation of keratinocyte apoptotic process; up-regulation of keratinocyte apoptotic process; upregulation of keratinocyte apoptotic process
Parent terms: is a regulation of keratinocyte apoptotic process; is a positive regulation of epithelial cell apoptotic process
Regulates: positively regulates keratinocyte apoptotic process
